TEK (TEK receptor tyrosine kinase)
Homo sapiens, KEA3, mentha library

Content: binding partners from mentha

Interacting proteins (22):
ANGPT4 PTPN11 DOK2 TIE1 MAPK3 IKBKG PTPRJ TNIP2 PTPRC TEK PTPRG CBL ANGPT2 APP PTPN12 ANGPT1 PTPRR PTPRB SHC1 PKM PTPRK PTPRO
